microRNA set: UCCAGUU
Species: Gallus gallus
Database: miEAA, miRBase Seed family mature

microRNAs (1):
- gga-miR-145-5p
